Organism: Homo sapiens
Source: Harmonizome dataset DisGeNET Gene-Disease Associations
Set type: disease
Association: gene-disease associations curated from genetic association studies
Measurement: genetic association by data aggregation from genome-wide association and other genetic association studies

Genes (10):
- SMARCA4 (SWI/SNF related BAF chromatin remodeling complex subunit ATPase 4)
- SMARCC2 (SWI/SNF related BAF chromatin remodeling complex subunit C2)
- ARID1A (AT-rich interaction domain 1A)
- SOX11 (SRY-box transcription factor 11)
- DPF2 (double PHD fingers 2)
- ARID2 (AT-rich interaction domain 2)
- ARID1B (AT-rich interaction domain 1B)
- SOX4 (SRY-box transcription factor 4)
- SMARCB1 (SWI/SNF related BAF chromatin remodeling complex subunit B1)
- SMARCE1 (SWI/SNF related BAF chromatin remodeling complex subunit E1)

Gene list: Aplasia Of The Bone
Link: https://www.disgenet.org/browser/0/1/0/C1834034
